Set: increased ovary tumor incidence
Species: Mus musculus (genes given as human orthologs)
Database: Harmonizome dataset MPO Gene-Phenotype Associations
Description: greater than the expected number of neoplams in the ovary occurring in a specific population in a given time period (Mammalian Phenotype Ontology, MP_0008000)
Link: http://www.informatics.jax.org/searches/Phat.cgi?id=MP:0008000
Set type: phenotype
Association: gene-phenotype associations from phenotyping studies of knockout mice
Measurement: association by various assays depending on phenotype

Genes (21):
RINT1, MCM9, MEN1, ATM, FOXO3, DCLRE1A, INHA, ATAD5, SAV1, LATS1, MCM8, AMHR2, TP53, HTATIP2, SPTBN1, SMAD4, PCSK6, CUL9, FSHR, TOM1L2, HELQ
